microRNA set: O-glycosylation of TSR domain-containing proteins
Species: Homo sapiens
Database: miEAA, miRPathDB Reactome mature

microRNAs (3):
hsa-miR-663a, hsa-miR-5003-5p, hsa-miR-4312
